regulation of myeloid leukocyte differentiation
Danio rerio, ZFIN single-gene phenotypes, by affected structure or process

Any process that modulates the frequency, rate, or extent of myeloid leukocyte differentiation.

Identifier: GO:0002761
Parent terms: is a regulation of myeloid cell differentiation; is a regulation of leukocyte differentiation
Regulates: regulates myeloid leukocyte differentiation
Child terms with annotated genes: regulation of osteoclast differentiation (1)
Aspect: biological process

Genes whose perturbation gives this phenotype (3):
- etsrp (ETS1-related protein): (disrupted) WT + MO2-etsrp ZDB-PUB-090112-17
- spi1a (Spi-1 proto-oncogene a): (disrupted) WT + MO2-spi1a ZDB-PUB-090112-17
- spi1b (Spi-1 proto-oncogene b): (disrupted) WT + MO1-spi1b ZDB-PUB-090112-17

Further genes annotated to more specific terms (1):
bmp6
